Organism: Homo sapiens
Source: GeneSigDB
Tissue: Leukemia
Study organism: Human
Platform: affy_U133Plus2
Source paper: PMID 18637760, SuppTable31

Genes (38):
- ACTC1 (actin alpha cardiac muscle 1)
- ADGRG6 (adhesion G protein-coupled receptor G6)
- ALDH1A1 (aldehyde dehydrogenase 1 family member A1)
- ANO4 (anoctamin 4)
- ASB5 (ankyrin repeat and SOCS box containing 5)
- CADM1 (cell adhesion molecule 1)
- CELF2 (CUGBP Elav-like family member 2)
- COL11A1 (collagen type XI alpha 1 chain)
- COL18A1 (collagen type XVIII alpha 1 chain)
- CXCL1 (C-X-C motif chemokine ligand 1)
- DSG2 (desmoglein 2)
- EPB41L3 (erythrocyte membrane protein band 4.1 like 3)
- F3 (coagulation factor III, tissue factor)
- FAM162B (family with sequence similarity 162 member B)
- FAM167A (family with sequence similarity 167 member A)
- FLT1 (fms related receptor tyrosine kinase 1)
- FOXF1 (forkhead box F1)
- KCNN2 (potassium calcium-activated channel subfamily N member 2)
- LHX9 (LIM homeobox 9)
- MAB21L1 (mab-21 like 1)
- MAMDC2 (MAM domain containing 2)
- MKX (mohawk homeobox)
- MMP3 (matrix metallopeptidase 3)
- PAX3 (paired box 3)
- PTGS1 (prostaglandin-endoperoxide synthase 1)
- RP11-385N17.1
- S100A4 (S100 calcium binding protein A4)
- SCN9A (sodium voltage-gated channel alpha subunit 9)
- SHOX2 (SHOX homeobox 2)
- SIM1 (SIM bHLH transcription factor 1)
- SLC38A1 (solute carrier family 38 member 1)
- SPHKAP (SPHK1 interactor, AKAP domain containing)
- SSTR1 (somatostatin receptor 1)
- STMN2 (stathmin 2)
- STXBP6 (syntaxin binding protein 6)
- TBX5 (T-box transcription factor 5)
- XIST (X inactive specific transcript)
- ZIC1 (Zic family zinc finger 1)

Signature: Leukemia_Whitney09_50genes_1-50DownRegulated
SuppTable3 Genes 1-50 Down-Regulated in MSCs when Compared to Fibroblasts
